Compound: methyltestosterone
Species: Homo sapiens
Database: DSigDB
Evidence: PubChem bioassay activity

Targets (3):
- AR (androgen receptor): Potency 0.0009 uM; Potency 0.0015 uM; Potency 0.0019 uM; Potency 0.0028 uM
- ESR1 (estrogen receptor 1): Potency 0.0776 uM; Potency 0.1059 uM; Potency 0.3758 uM; Potency 1.392 uM
- NR3C1 (nuclear receptor subfamily 3 group C member 1): Potency 1.0962 uM; Potency 4.2527 uM; Potency 6.007 uM; Potency 15.8489 uM
